# Blepharophimosis-ptosis-epicanthus inversus syndrome type 1

Organism: Homo sapiens
Source: Orphanet rare diseases and associated genes

Associated genes (1):
- FOXL2 (forkhead box L2): disease-causing germline mutation(s), PMID:30029625 PMID:31823134

Identifier: ORPHA:572354
Parent terms: is a Blepharophimosis-ptosis-epicanthus inversus syndrome; is a Rare genetic premature ovarian failure; is a Rare female infertility due to an anomaly of ovarian function of genetic origin; is a Rare non-acquired premature ovarian failure; is a Rare female infertility due to an anomaly of ovarian function
